Parkinson's disease 7
Rattus norvegicus, Alliance of Genome Resources disease annotations

An early-onset Parkinson's disease that has material basis in homozygous or compound heterozygous mutation in the PARK7 gene on chromosome 1p36.

Identifier: DOID:0060370
Synonyms: autosomal recessive early-onset Parkinson's disease 7; autosomal recessive early-onset Parkinson disease 7; PARK7; PARK7-RELATED DISORDERS; Parkinson disease 7
Parent terms: is a autosomal recessive disease; is a early-onset Parkinson's disease
Evidence codes: IEA electronic annotation

Associated genes (1):
- Park7 (Parkinsonism associated deglycase): implicated via orthology, IEA based on DJ-1α (Dme), PARK7 (Hsa), Park7 (Mmu), dj-1β (Dme)
